# LINC00235

Organism: Homo sapiens
Source: Enrichr library lncHUB lncRNA Co-Expression
Set type: genes whose expression correlates most with the named gene across public RNA-seq samples
Resource: https://amp.pharm.mssm.edu/lnchub/

Genes (100):
ABHD16B, ASB16, C17orf113, C20orf144, CARF, CCDC27, CCDC30, COG7, COQ7, CRAMP1, CREBBP, DCAF8, DET1, DNAJC27, DUSP28, EPM2AIP1, FAM186B, FAM218A, FBXW8, GVQW3, HEMK1, IFT140, INCA1, KAT8, KMT2D,
KRABD2, LDB1, LEKR1, LENEP, METTL22, MORN1, MSH5, NAA80, NPIPA1, NPIPB6, NPIPB8, NPIPB9, NTN3, NUTM2A, NUTM2B, NUTM2D, PCF11, PDPK1, PDPR, PIGQ, PPP1R3E, SETD1A, SLC2A11, SLC35E2A, SLC35G6,
SPDYE3, SRCAP, SRRM2, SUGP2, SYNGAP1, TBC1D24, TBCK, TEX22, TEX52, TIGD1, TIGD7, TSC2, TSSK3, TSSK4, TTC34, UNKL, WDR24, WDR5B, WDR73, WDR88, ZBED8, ZBTB26, ZC3H6, ZKSCAN2, ZKSCAN3,
ZKSCAN8, ZMYM3, ZNF132, ZNF141, ZNF174, ZNF236, ZNF248, ZNF263, ZNF382, ZNF445, ZNF500, ZNF517, ZNF546, ZNF594, ZNF619, ZNF646, ZNF660, ZNF70, ZNF717, ZNF747, ZNF764, ZNF782, ZNF785, ZSCAN26, ZSCAN30
